# Measles virus strain MVi/Washington.USA/18.08/1 nucleocapsid protein (gene: N)

Organism: Homo sapiens
Source: Enrichr library Virus-Host PPI P-HIPSTer 2020
Set type: human proteins that interact, or are predicted to interact, with a virus or viral protein
Resource: http://phipster.org/

Genes (9):
- GGA1 (golgi associated, gamma adaptin ear containing, ARF binding protein 1)
- GGA2 (golgi associated, gamma adaptin ear containing, ARF binding protein 2)
- GGA3 (golgi associated, gamma adaptin ear containing, ARF binding protein 3)
- HGS (hepatocyte growth factor-regulated tyrosine kinase substrate)
- STAM (signal transducing adaptor molecule)
- STAM2 (signal transducing adaptor molecule 2)
- TOM1 (target of myb1 membrane trafficking protein)
- TOM1L1 (target of myb1 like 1 membrane trafficking protein)
- TOM1L2 (target of myb1 like 2 membrane trafficking protein)
